Organism: Homo sapiens
Source: Harmonizome dataset GeneRIF Biological Term Annotations
Set type: biological term
Association: gene-biological term associations from literature-supported statements describing functions of genes
Measurement: association by literature curation

Genes (358):
AATF, ABCB1, ABCC1, ABCG2, ABI1, ABL1, ACE, AIFM1, AIMP2, AKT1, AMFR, ANGPT1, ANP32B, ARHGAP45, ARID5B, ASAH1, ATM, AXL, BAALC, BAX, BBC3, BCL2, BCL2L1, BCL2L11, BCL6,
BCORL1, BCR, BEX1, BIRC5, BLK, BMF, BMI1, BRD1, BSG, CADM1, CASP3, CASP8, CASP8AP2, CBFB, CCL22, CCNA1, CCND1, CCND2, CCR7, CD14, CD160, CD19, CD274, CD33, CD34,
CD38, CD44, CD47, CD5, CD7, CD74, CD8A, CD96, CDH2, CDH5, CDKN1A, CDKN1B, CDKN2A, CEACAM6, CEACAM8, CEBPA, CEBPD, CEBPE, CFLAR, CIITA, CLDN5, CSF2, CSF3R, CTNNB1, CTNNBIP1,
CUEDC2, CX3CL1, CX3CR1, CXCL12, CXCR4, CXCR5, CXXC5, CYBB, DAPK1, DAXX, DDX3Y, DEFB1, DEK, DIABLO, DMTF1, DNM1L, DOT1L, DRD1, DRD2, E2F1, EIF2AK2, EIF4E, ELANE, EPHB6, ERCC1,
ERCC2, ERG, ETV6, EZH2, F3, F8, FANCA, FAS, FASLG, FBXL2, FBXW7, FCER2, FGFR3, FLI1, FLT1, FLT3, FLT4, FN1, FOXM1, FOXP3, FTH1, GABARAPL2, GADD45GIP1, GATA2, GJA1,
GLI1, GNLY, GPI, GPR84, GSK3A, GSK3B, GSX2, HCK, HCLS1, HGF, HIF1A, HLA-A, HLA-B, HLA-E, HLA-G, HMGA1, HMMR, HOXA10, HOXA7, HOXA9, HOXB3, HOXB4, HPSE, ICAM1, ICOSLG,
IDH1, IDH2, IDO1, IFNA2, IFNG, IGF1, IGFBP7, IGH, IKZF1, IL21, IL24, IL3, IL3RA, INPP5D, IRF4, IRF5, IRF8, ISG15, ITGA4, ITGA6, ITGB1, ITGB2, JAK1, JAK2, JARID2,
JMJD1C, KAT6A, KAT6B, KCNH2, KDM6A, KDR, KIT, KITLG, KLRK1, KMT2A, KRAS, LAT2, LATS2, LGALS1, LIF, LMO2, LPL, LTC4S, LYL1, MACROD1, MAL2, MAP3K5, MAPK1, MAPK14, MAPK3,
MAPK8, MAT2A, MAT2B, MCL1, MDM2, MDM4, MECOM, MEIS1, MET, MGMT, MICA, MICB, MIR126, MIR15A, MIR16-1, MIR196B, MIR21, MIR23A, MIR34A, MIR365A, MIR96, MLLT10, MMP2, MMP9, MN1,
MNX1, MS4A1, MSX2, MTHFR, MTOR, MVP, MYB, MYBL2, MYC, MYH11, NBAS, NCAM1, NCOR1, NCR1, NDRG1, NECTIN2, NF1, NFKB1, NFKB2, NGFR, NOS2, NOTCH1, NOTCH2, NOTCH3, NPM1,
NR4A1, NR4A3, NRAS, NRP1, NUP98, OCLN, P2RY8, PARP1, PAX5, PBK, PCM1, PDCD1, PDGFRA, PECAM1, PEG10, PIGA, PIK3R1, PITX1, PLAC8, PLAUR, PLCB2, PLK1, PLS3, PLSCR1, PML,
PMPCB, PNPT1, POGLUT1, PPP1R12A, PPP2R5E, PPP4C, PRAME, PRKAR1A, PRKCA, PRKCD, PRKCE, PRKCH, PRKDC, PROM1, PTEN, PTGER2, PTH, PTPA, PVR, RARA, RB1, RELA, ROR1, RPS6KB1, RUNX1,
RUNX1T1, RXRA, S100A8, S1PR1, SALL4, SDC2, SECTM1, SEMA3A, SEMA4D, SET, SETBP1, SFTPD, SIGMAR1, SLC22A16, SLC29A1, SPI1, SPP1, SRSF2, SSBP2, STAT3, STAT5A, STAT5B, TAL1, TAP1, TBC1D9,
TCL1A, TEK, TERT, TET2, TGFB1, THPO, TIAM1, TJP1, TLR4, TLR9, TNF, TNFRSF10A, TNFRSF10B, TNFSF10, TNFSF13, TNFSF13B, TP53, TP73, TPD52L1, TPD52L2, TPMT, TRIB2, TRIM22, TRIM33, TYMS,
UBA7, VEGFA, VEGFC, VN1R17P, WT1, XIAP, YBX1, ZAP70

Gene set: leukemic
